# Acute appendicitis NOS (disorder)

Organism: Homo sapiens
Source: Enrichr library DisGeNET
Set type: genes associated with a disease
Resource: https://www.disgenet.org

Genes (12):
- CXCL8 (C-X-C motif chemokine ligand 8)
- DEFB1 (defensin beta 1)
- DEFB103A (defensin beta 103A)
- DEFB103B (defensin beta 103B)
- DEFB4A (defensin beta 4A)
- DEFB4B (defensin beta 4B)
- IL2RA (interleukin 2 receptor subunit alpha)
- IL3 (interleukin 3)
- ISG20 (interferon stimulated exonuclease gene 20)
- MEFV (MEFV innate immunity regulator, pyrin)
- MYH9 (myosin heavy chain 9)
- TFE3 (transcription factor binding to IGHM enhancer 3)
